Organism: Caenorhabditis elegans
Source: WormBase anatomy annotations

Genes expressed here (5):
- hcp-3 (Histone H3-like centromeric protein hcp-3): uncertain, WBPaper00005281
- elt-6 (Transcription factor elt-6): WBPaper00004833
- hlh-2 (Helix-loop-helix protein hlh-2): WBPaper00002826
- egl-18 (Putative transcription factor egl-18): WBPaper00004833
- ten-1 (EGF-like domain-containing protein;Teneurin-1;Tox-GHH domain-containing protein): WBPaper00025239

Genes expressed here: WBPaper00040986 (24):
hmg-1.2, madf-10, egl-27, dpl-1, F16B12.6, cnd-1, eef-1A.1, attf-2, T22C8.3, ceh-41, dhhc-10, C25D7.10, pgp-3, dsl-1, pbrm-1, sup-37, eor-1, lin-26, sma-9, nfyb-1, rbm-26, R144.3, moe-3, ceh-21

Structure: ABplapaap
embryonic cell
Identifier: WBbt:0005849
Parent terms: is a embryonic cell
